Gene list: SC-48847 (BRE)
Species: Homo sapiens
Database: Harmonizome dataset NURSA Protein Complexes
Set type: protein complex
Association: protein-protein complex associations by identification of protein in complex recovered using IP-MS
Measurement: protein complex by immuno-precipitation followed by mass spectrometry

Genes (233):
ABCA3, ABI3BP, ACTG1, ACTG2, ADAM17, ADAR, ADD1, ADD3, ALYREF, ANLN, ATF7, ATP5F1A, ATP5F1B, ATP5F1C, ATP5PO, ATRN, BABAM1, BABAM2, BAZ1B, BHLHE40, CAMK2B, CAMK2G, CAPRIN1, CCDC57, CCDC59,
CENATAC, CFAP58, CHTOP, CKAP2, CLINT1, CLPX, CPS1, CPSF1, CPT1A, CREB5, CREBBP, CRIP2, CRY2, CSRP1, CSRP2, DCAF13, DCD, DCUN1D4, DDX17, DDX21, DDX3Y, DDX49, DDX5, DDX56, DECR1,
DIDO1, DMAP1, DONSON, EEF1A1, EEF1A2, ELAVL1, EPPK1, EPS8, ERFE, GADD45GIP1, GAPVD1, GCN1, GRN, GTF2I, GTSE1, H2AC7, H2AZ2, H2BC10, H4C1, H4C7, HADHA, HDAC1, HLTF, HNRNPA1, HNRNPA2B1,
HNRNPAB, HNRNPC, HNRNPD, HNRNPH1, HNRNPU, HNRNPUL2, HP1BP3, HSPA1B, HSPA1L, HSPA2, HSPA5, HSPA6, HSPA8, HSPA9, HTATIP2, INCENP, IQGAP1, IQGAP3, JUNB, JUND, KCNG3, KCNQ4, KIF18B, KIF20A, KIFC1,
KLF13, KLF16, KPNA2, LAS1L, LASP1, LMNA, LMNB1, LMO7, LRPPRC, MACROH2A1, MAP7, MAP7D3, MATR3, MCU, MPG, MT-CO2, MYBBP1A, NDUFS1, NDUFS3, NDUFS5, NGDN, NIFK, NIT2, NOL6, NOL7,
NOP16, NOP53, NR2F6, NSUN5, NSUN5P2, NUMA1, NUP153, NUP93, NUSAP1, NXF1, OTOA, OTUD4, PCCA, PDCD10, PES1, PHB1, PHB2, PLEKHA5, POLDIP3, PRC1, PRDX1, PRPH, PRRC2A, PRRC2C, QRICH2,
RACGAP1, RALY, RAVER1, RBM14, RBM22, RCC2, RIF1, RNMT, RPL11, RPL13, RPL18, RPL19, RPL24, RPL26L1, RPL27A, RPL29, RPL37, RPL7, RPL9, RPLP1, RPN1, RPN2, RPS13, RPS14, RPS16,
RPS18, RPS19, RPS19BP1, RPS3, RPS4Y2, RPS5, RRP12, RRP36, RUVBL1, RUVBL2, RXRA, RXRB, RXRG, SAMD1, SCAF11, SFPQ, SFXN1, SIRT7, SLC25A3, SLC25A31, SLC25A5, SLIRP, SLTM, SLX9, SMARCA5,
SMARCE1, SMC1A, SMC3, SSBP4, SSR1, TDRP, TEX56P, TFAM, THRAP3, TMPO, TRAPPC5, TRIM21, TRIM28, TRIM33, TUBA3E, TUBB, TUBB2A, TUBB4B, TUFM, TXNDC2, U2AF1, UBA52, UTP14A, UTP14C, VIM,
YBX1, YBX3, ZBED1, ZC3H14, ZNF346, ZNF638, ZNF768, ZNF787
